Pathway: chondroitin and dermatan biosynthesis
Species: Homo sapiens
Database: HumanCyc, ConsensusPathDB

Genes (6):
CHPF, CHPF2, CHSY1, CHSY3, CSGALNACT1, CSGALNACT2
